Organism: Homo sapiens
Source: Gene Ontology annotations
Aspect: molecular function
Evidence codes: IEA electronic annotation; ISS sequence or structural similarity

Genes annotated directly (1):
- A3GALT2 (alpha 1,3-galactosyltransferase 2): enables, IEA; ISS

GO term: N-acetyllactosaminide 3-alpha-galactosyltransferase activity
Catalysis of the reaction: beta-D-galactosyl-(1,4)-beta-N-acetyl-D-glucosaminyl-R + UDP-galactose = alpha-D-galactosyl-(1,3)-beta-D-galactosyl-(1,4)-beta-N-acetyl-D-glucosaminyl-R + UDP.
Identifier: GO:0047276
Synonyms: beta-galactosyl-N-acetylglucosaminylglycopeptide alpha-1,3-galactosyltransferase activity; N-acetyllactosaminide alpha-1,3-galactosyltransferase activity
Parent terms: is a UDP-galactosyltransferase activity
